median neuropathy
Rattus norvegicus, Rat Genome Database disease ontology annotations

Disease involving the median nerve, from its origin at the BRACHIAL PLEXUS to its termination in the hand. Clinical features include weakness of wrist and finger flexion, forearm pronation, thenar abduction, and loss of sensation over the lateral palm, first three fingers, and radial half of the ring finger. Common sites of injury include the elbow, where the nerve passes through the two heads of the pronator teres muscle (pronator syndrome) and in the carpal tunnel (CARPAL TUNNEL SYNDROME).

Identifier: DOID:571
Synonyms: Distal Medial Neuropathies; Distal Medial Neuropathy; Median Nerve Disease; Median Nerve Diseases; Median Nerve Neuralgia; Median Nerve Neuralgias
Parent terms: is a mononeuritis of upper limb and mononeuritis multiplex
Child terms with annotated genes: carpal tunnel syndrome (2)
Evidence codes: IEP expression pattern

Genes annotated directly (9):
- Egfr (epidermal growth factor receptor): IEP PMID:18845940
- Erbb2 (erb-b2 receptor tyrosine kinase 2): IEP PMID:19296522
- Mt3 (metallothionein 3): treatment, IEP PMID:22253198
- Erbb4 (erb-b2 receptor tyrosine kinase 4): IEP PMID:18845940; IEP PMID:19296522
- Nrg1 (neuregulin 1): IEP PMID:19296522
- Erbb3 (erb-b2 receptor tyrosine kinase 3): IEP PMID:18845940; IEP PMID:19296522
- Mt2 (metallothionein 2): IEP PMID:22253198
- Npy (neuropeptide Y): IEP PMID:19456245
- Mt1a (metallothionein 1a): IEP PMID:22253198

Further genes annotated to more specific terms (2):
- Comp (cartilage oligomeric matrix protein)
- Ttr (transthyretin)
